microRNA set: RP11-324J3.1
Species: Homo sapiens
Database: miEAA, NPInter mature

microRNAs (1):
- hsa-miR-106a-3p
